CBX3
Homo sapiens, miEAA, TransmiR Transcription factors precursor

microRNAs (580):
hsa-let-7a-2, hsa-let-7g, hsa-let-7i, hsa-mir-100, hsa-mir-10392, hsa-mir-10394, hsa-mir-10395, hsa-mir-10396a, hsa-mir-10397, hsa-mir-10398, hsa-mir-103a-1, hsa-mir-103a-2, hsa-mir-10400, hsa-mir-10526, hsa-mir-106b, hsa-mir-10a, hsa-mir-11399, hsa-mir-11401, hsa-mir-1178, hsa-mir-1180, hsa-mir-1183, hsa-mir-1184-1, hsa-mir-12118, hsa-mir-12119, hsa-mir-12127,
hsa-mir-12130, hsa-mir-12133, hsa-mir-12136, hsa-mir-1226, hsa-mir-1227, hsa-mir-1233-1, hsa-mir-1234, hsa-mir-1236, hsa-mir-1237, hsa-mir-1243, hsa-mir-1244-1, hsa-mir-1248, hsa-mir-1253, hsa-mir-1255b-2, hsa-mir-125b-1, hsa-mir-1271, hsa-mir-1273c, hsa-mir-1278, hsa-mir-1281, hsa-mir-1285-1, hsa-mir-1287, hsa-mir-1288, hsa-mir-129-2, hsa-mir-1290, hsa-mir-1293,
hsa-mir-1296, hsa-mir-1301, hsa-mir-1302-10, hsa-mir-1302-11, hsa-mir-1302-2, hsa-mir-1302-3, hsa-mir-1302-5, hsa-mir-1303, hsa-mir-1304, hsa-mir-1306, hsa-mir-1307, hsa-mir-1322, hsa-mir-138-1, hsa-mir-145, hsa-mir-146b, hsa-mir-149, hsa-mir-153-1, hsa-mir-1537, hsa-mir-1538, hsa-mir-1539, hsa-mir-15b, hsa-mir-16-2, hsa-mir-181a-2, hsa-mir-181b-2, hsa-mir-181c,
hsa-mir-181d, hsa-mir-1843, hsa-mir-186, hsa-mir-1908, hsa-mir-190a, hsa-mir-191, hsa-mir-1910, hsa-mir-1914, hsa-mir-1915, hsa-mir-193b, hsa-mir-194-1, hsa-mir-196a-1, hsa-mir-1976, hsa-mir-200a, hsa-mir-200b, hsa-mir-21, hsa-mir-2110, hsa-mir-2116, hsa-mir-215, hsa-mir-2277, hsa-mir-2278, hsa-mir-23b, hsa-mir-24-1, hsa-mir-2467, hsa-mir-25,
hsa-mir-26a-1, hsa-mir-27b, hsa-mir-2909, hsa-mir-301a, hsa-mir-3064, hsa-mir-30c-1, hsa-mir-30e, hsa-mir-31, hsa-mir-3115, hsa-mir-3121, hsa-mir-3122, hsa-mir-3124, hsa-mir-3126, hsa-mir-3127, hsa-mir-3128, hsa-mir-3130-2, hsa-mir-3134, hsa-mir-3136, hsa-mir-3137, hsa-mir-3140, hsa-mir-3143, hsa-mir-3146, hsa-mir-3150a, hsa-mir-3153, hsa-mir-3157,
hsa-mir-3158-1, hsa-mir-3158-2, hsa-mir-3159, hsa-mir-3160-1, hsa-mir-3163, hsa-mir-3164, hsa-mir-3165, hsa-mir-3173, hsa-mir-3174, hsa-mir-3175, hsa-mir-3177, hsa-mir-3178, hsa-mir-3179-1, hsa-mir-3179-4, hsa-mir-3180-1, hsa-mir-3180-2, hsa-mir-3180-3, hsa-mir-3180-4, hsa-mir-3183, hsa-mir-3184, hsa-mir-3189, hsa-mir-3192, hsa-mir-3193, hsa-mir-3194, hsa-mir-3196,
hsa-mir-32, hsa-mir-320a, hsa-mir-320b-1, hsa-mir-320b-2, hsa-mir-324, hsa-mir-330, hsa-mir-335, hsa-mir-339, hsa-mir-33a, hsa-mir-340, hsa-mir-342, hsa-mir-3529, hsa-mir-3610, hsa-mir-3611, hsa-mir-3614, hsa-mir-3615, hsa-mir-3618, hsa-mir-3648-2, hsa-mir-3649, hsa-mir-3651, hsa-mir-3652, hsa-mir-3654, hsa-mir-3655, hsa-mir-365a, hsa-mir-3661,
hsa-mir-3662, hsa-mir-3663, hsa-mir-3675, hsa-mir-3677, hsa-mir-3678, hsa-mir-3680-1, hsa-mir-3680-2, hsa-mir-3684, hsa-mir-3686, hsa-mir-3691, hsa-mir-3692, hsa-mir-375, hsa-mir-378h, hsa-mir-3909, hsa-mir-3912, hsa-mir-3913-1, hsa-mir-3913-2, hsa-mir-3916, hsa-mir-3922, hsa-mir-3925, hsa-mir-3928, hsa-mir-3929, hsa-mir-3939, hsa-mir-3940, hsa-mir-3941,
hsa-mir-3942, hsa-mir-3972, hsa-mir-3975, hsa-mir-423, hsa-mir-425, hsa-mir-4256, hsa-mir-4260, hsa-mir-4263, hsa-mir-4295, hsa-mir-4296, hsa-mir-4298, hsa-mir-4315-1, hsa-mir-4422, hsa-mir-4425, hsa-mir-4427, hsa-mir-4434, hsa-mir-4435-1, hsa-mir-4435-2, hsa-mir-4440, hsa-mir-4441, hsa-mir-4444-1, hsa-mir-4448, hsa-mir-4451, hsa-mir-4453, hsa-mir-4458,
hsa-mir-4467, hsa-mir-4470, hsa-mir-4482, hsa-mir-4484, hsa-mir-4485, hsa-mir-4488, hsa-mir-449a, hsa-mir-449b, hsa-mir-449c, hsa-mir-4503, hsa-mir-4504, hsa-mir-4506, hsa-mir-4508, hsa-mir-4511, hsa-mir-4512, hsa-mir-4515, hsa-mir-4519, hsa-mir-4520-2, hsa-mir-4521, hsa-mir-4523, hsa-mir-4530, hsa-mir-454, hsa-mir-455, hsa-mir-4633, hsa-mir-4638,
hsa-mir-4639, hsa-mir-4640, hsa-mir-4641, hsa-mir-4642, hsa-mir-4644, hsa-mir-4645, hsa-mir-4646, hsa-mir-4648, hsa-mir-4651, hsa-mir-4653, hsa-mir-4654, hsa-mir-4655, hsa-mir-4657, hsa-mir-4659a, hsa-mir-4660, hsa-mir-4663, hsa-mir-4667, hsa-mir-4669, hsa-mir-4672, hsa-mir-4673, hsa-mir-4674, hsa-mir-4677, hsa-mir-4680, hsa-mir-4685, hsa-mir-4687,
hsa-mir-4690, hsa-mir-4691, hsa-mir-4695, hsa-mir-4706, hsa-mir-4707, hsa-mir-4714, hsa-mir-4716, hsa-mir-4720, hsa-mir-4721, hsa-mir-4723, hsa-mir-4727, hsa-mir-4728, hsa-mir-4730, hsa-mir-4738, hsa-mir-4744, hsa-mir-4745, hsa-mir-4748, hsa-mir-4749, hsa-mir-4750, hsa-mir-4751, hsa-mir-4753, hsa-mir-4754, hsa-mir-4755, hsa-mir-4756, hsa-mir-4757,
hsa-mir-4761, hsa-mir-4765, hsa-mir-4771-2, hsa-mir-4774, hsa-mir-4775, hsa-mir-4779, hsa-mir-4781, hsa-mir-4782, hsa-mir-4784, hsa-mir-4786, hsa-mir-4793, hsa-mir-4794, hsa-mir-4796, hsa-mir-4804, hsa-mir-486-1, hsa-mir-4999, hsa-mir-499a, hsa-mir-5001, hsa-mir-5004, hsa-mir-5008, hsa-mir-5009, hsa-mir-5010, hsa-mir-5047, hsa-mir-5087, hsa-mir-5090,
hsa-mir-5091, hsa-mir-5093, hsa-mir-5094, hsa-mir-5188, hsa-mir-5189, hsa-mir-5191, hsa-mir-544b, hsa-mir-548a-3, hsa-mir-548aa-2, hsa-mir-548ac, hsa-mir-548al, hsa-mir-548ar, hsa-mir-548at, hsa-mir-548aw, hsa-mir-548b, hsa-mir-548bb, hsa-mir-548c, hsa-mir-548d-1, hsa-mir-548d-2, hsa-mir-548e, hsa-mir-548l, hsa-mir-548o-2, hsa-mir-548s, hsa-mir-548u, hsa-mir-550a-1,
hsa-mir-551a, hsa-mir-553, hsa-mir-554, hsa-mir-555, hsa-mir-556, hsa-mir-558, hsa-mir-5581, hsa-mir-5582, hsa-mir-5584, hsa-mir-5585, hsa-mir-559, hsa-mir-561, hsa-mir-562, hsa-mir-564, hsa-mir-567, hsa-mir-568, hsa-mir-5687, hsa-mir-569, hsa-mir-5690, hsa-mir-5692b, hsa-mir-5692c-2, hsa-mir-5695, hsa-mir-5696, hsa-mir-5697, hsa-mir-5698,
hsa-mir-5700, hsa-mir-5702, hsa-mir-5703, hsa-mir-5704, hsa-mir-5706, hsa-mir-5708, hsa-mir-578, hsa-mir-5787, hsa-mir-579, hsa-mir-580, hsa-mir-583, hsa-mir-584, hsa-mir-586, hsa-mir-589, hsa-mir-590, hsa-mir-591, hsa-mir-593, hsa-mir-597, hsa-mir-601, hsa-mir-604, hsa-mir-6068, hsa-mir-6070, hsa-mir-6073, hsa-mir-6080, hsa-mir-6081,
hsa-mir-6084, hsa-mir-609, hsa-mir-6090, hsa-mir-6125, hsa-mir-613, hsa-mir-6133, hsa-mir-614, hsa-mir-6165, hsa-mir-619, hsa-mir-621, hsa-mir-625, hsa-mir-626, hsa-mir-627, hsa-mir-628, hsa-mir-630, hsa-mir-632, hsa-mir-635, hsa-mir-636, hsa-mir-637, hsa-mir-638, hsa-mir-641, hsa-mir-643, hsa-mir-647, hsa-mir-648, hsa-mir-6499,
hsa-mir-6504, hsa-mir-6505, hsa-mir-6511a-1, hsa-mir-6512, hsa-mir-6514, hsa-mir-6515, hsa-mir-6516, hsa-mir-658, hsa-mir-659, hsa-mir-661, hsa-mir-663a, hsa-mir-664a, hsa-mir-671, hsa-mir-6729, hsa-mir-6730, hsa-mir-6732, hsa-mir-6733, hsa-mir-6735, hsa-mir-6736, hsa-mir-6737, hsa-mir-6739, hsa-mir-6740, hsa-mir-6741, hsa-mir-6743, hsa-mir-6747,
hsa-mir-6748, hsa-mir-6752, hsa-mir-6755, hsa-mir-6757, hsa-mir-6758, hsa-mir-6759, hsa-mir-6760, hsa-mir-6766, hsa-mir-6769a, hsa-mir-6770-1, hsa-mir-6770-3, hsa-mir-6773, hsa-mir-6775, hsa-mir-6776, hsa-mir-6778, hsa-mir-6780a, hsa-mir-6780b, hsa-mir-6781, hsa-mir-6782, hsa-mir-6783, hsa-mir-6784, hsa-mir-6785, hsa-mir-6786, hsa-mir-6789, hsa-mir-6793,
hsa-mir-6794, hsa-mir-6796, hsa-mir-6797, hsa-mir-6798, hsa-mir-6801, hsa-mir-6802, hsa-mir-6803, hsa-mir-6804, hsa-mir-6805, hsa-mir-6806, hsa-mir-6809, hsa-mir-6815, hsa-mir-6816, hsa-mir-6817, hsa-mir-6822, hsa-mir-6823, hsa-mir-6825, hsa-mir-6827, hsa-mir-6831, hsa-mir-6832, hsa-mir-6837, hsa-mir-6838, hsa-mir-6840, hsa-mir-6842, hsa-mir-6843,
hsa-mir-6844, hsa-mir-6845, hsa-mir-6846, hsa-mir-6847, hsa-mir-6848, hsa-mir-6849, hsa-mir-6850, hsa-mir-6851, hsa-mir-6852, hsa-mir-6853, hsa-mir-6854, hsa-mir-6855, hsa-mir-6856, hsa-mir-6857, hsa-mir-6859-1, hsa-mir-6859-3, hsa-mir-6860, hsa-mir-6861, hsa-mir-6862-1, hsa-mir-6862-2, hsa-mir-6864, hsa-mir-6865, hsa-mir-6866, hsa-mir-6868, hsa-mir-6872,
hsa-mir-6874, hsa-mir-6876, hsa-mir-6877, hsa-mir-6878, hsa-mir-6881, hsa-mir-6884, hsa-mir-6893, hsa-mir-7-1, hsa-mir-7-3, hsa-mir-7106, hsa-mir-7109, hsa-mir-7110, hsa-mir-7111, hsa-mir-7113, hsa-mir-7150, hsa-mir-7151, hsa-mir-7161, hsa-mir-760, hsa-mir-761, hsa-mir-762, hsa-mir-765, hsa-mir-770, hsa-mir-7705, hsa-mir-7845, hsa-mir-7847,
hsa-mir-7849, hsa-mir-7850, hsa-mir-7851, hsa-mir-7854, hsa-mir-7855, hsa-mir-7974, hsa-mir-7976, hsa-mir-8055, hsa-mir-8072, hsa-mir-8075, hsa-mir-8077, hsa-mir-8082, hsa-mir-8086, hsa-mir-877, hsa-mir-9-1, hsa-mir-9-2, hsa-mir-922, hsa-mir-92b, hsa-mir-93, hsa-mir-933, hsa-mir-936, hsa-mir-937, hsa-mir-938, hsa-mir-939, hsa-mir-940,
hsa-mir-943, hsa-mir-95, hsa-mir-9851, hsa-mir-9898, hsa-mir-9986
